Transcription factor: ZNF608 (zinc finger protein 608)
Species: Homo sapiens
Database: ChEA3 tissue library, urinary
Content: genes co-expressed with the factor in samples of this tissue

Co-expressed genes (300):
XKR7, HOXA9, THBS3, GPR162, PDPR, CDH6, PLCB4, HLA-K, SLC22A31, LRRN4, KIF27, HLA-H, FUT4, NLRP3P1, ABCB4, MSH5-SAPCD1, NRP1, AGAP9, RP11-89K11.1, PRICKLE1, RPS3AP34, FIGNL2, ZNF518A, EIF4ENIF1, TMEM260,
YPEL4, SAA2-SAA4, RP11-301M17.1, BDNF, KCNIP2, AGAP4, MED28P7, ZRANB1, RPS4XP16, YTHDF3, RP11-134G8.6, LRCOL1, CCDC180, NBPF8, DRICH1, OR2A1, CIBAR1, RBFOX1, EEF1DP2, OR2A42, RP11-23J9.6, TRIM26BP, BICD1, LINC02881, RP11-159D12.5,
CTD-2666L21.1, ZNF729, RP3-511B24.5, ANKRD62P1, RAB11FIP2, OR52V1P, MLEC, AMPD2, BMS1P12, PARG, AC007389.1, RP13-210D15.4, RP11-727A23.1, NTF3, OR1R1, RP11-100G15.10, RP11-346J10.2, DUXAP4, RFPL1, AGAP6, CCDC175, SAPCD1, NHS, RP1-152L7.5, R3HDM2,
RP11-119D9.4, XXBAC-BPG32J3.20, RNASE3, BBOF1, LMO7DN, SCAMP1, RP11-213G2.1, ENPP7P3, AGAP14P, CLDN34, FOXE1, SMPDL3B, RPL23AP65, NPR1, RP11-73B2.6, RP11-795F19.5, HMGN2P28, RP11-157L3.6, GLUD1P2, CYP2G1P, LEMD1, SYNJ2BP-COX16, ZFP90, OR51K1P, RP1-172N19.1,
CCDC196, AC018735.1, ST3GAL1P1, RP11-343C2.7, RP11-605P22.1, RP11-262H14.11, HCG22, OR3A3, KRT18P12, AC007272.3, RP11-392E22.5, CEP164P1, HMGN2P27, SUGT1P1, GOLGA6L1, AC090958.5, MBL1P, PRSS51, RP11-834C11.7, XXBAC-BPG181B23.6, OR7E47P, BMS1P4, RP11-756A22.7, OR6E1P, AC018804.6,
AC004381.8, RP11-84A14.6, PFN1P8, VENTXP6, CWC15, RP11-574E24.3, GLUD1P6, CYP4F25P, PGBD4P3, PABPC5, RAB40AL, CR848007.2, RP11-407P15.1, SRP54-AS1, RP11-403I13.9, NR2E3, RP11-50E11.2, U47924.6, AGAP5, ASXL3, NPPA, CTD-2285G11.1, IRX4, RP11-193F5.4, GRIFIN,
RP11-475I24.9, ANKRD18CP, STRIP1, FAM187B2P, RP5-937E21.8, CTB-161M19.2, YBX2, XX-FW81066F1.2, HNRNPA1P7, RP11-134E15.1, AMD1P1, AC011043.1, TRGV3, RP11-343C2.9, FAM86B2, ARMH4, RP11-65N13.6, PSPC1P1, RP5-875O13.6, UBXN8, RP11-204M4.2, ABHD16A, RP11-643G16.4, H3P4, RP4-614O4.11,
KLRA1P, RP11-690I21.3, PTP4A1P6, RPL23AP51, C14orf180, TRGV1, CREB1, EPHB1, RP11-307N16.6, RP11-236F9.2, PFN1P3, OR5AH1P, CCPG1, RP11-214K3.25, DEFB109D, RP11-23J9.7, NRN1L, IQUB, RP1-172H20.4, BMS1P21, AC016582.2, ZNF462, ISM1, AC007228.8, ZNF839,
RP11-508N22.9, HOXA6, AC027682.1, HMGB1P35, AKR1C8, LILRA3, RP11-453E17.3, RP11-522B15.6, RP11-369J21.13, AC010642.2, ESRRAP2, FAM25EP, RP11-291L22.9, CDRT15, SIGLEC22P, RP11-702H23.2, PKD1L3, BCRP1, AC213203.1, PGA5, STAG3, MGAM2, ANTXRLP1, AC009120.3, RP13-210D15.9,
AC144568.4, BMS1P7, CTD-2313N18.7, RP11-266K4.1, LGALS9DP, AC073135.8, CICP6, SLC38A3, IDSP1, RP11-474N8.9, FBP2, PDZK1P1, RP11-586K12.13, KCTD14, RP11-157L3.10, NUS1P2, CTXN2, VPS11, HLA-J, ACOT6, IMPA1P1, PCBP2, RP11-58C22.1, ZNF883, CCDC179,
KHDRBS2, RP11-505K9.4, RP11-100G15.12, TEX21P, AC092835.2, CSPG4P13, RNASE2, PPP1R2P1, MRPS31P4, SNAPC1, ZNF705EP, RP11-295P9.13, TAS2R12P, MUC22, OOSP1, AGAP7P, AGAP13P, ADAM21, RP11-885B4.2, NEURL4, ACSM5P1, RP11-119J18.1, RP11-403P17.5, RP11-986G18.3, GS1-259H13.13,
OR10Y1P, RP11-403F21.4, AL078584.1, CDIPTOSP, RPL7P60, OFD1P6Y, SAA4, MRPL35P3, HMGN2P38, MIPEPP3, PPIEL, RP11-77K12.5, AC023908.1, REP15, RP11-119F19.4, GS1-114I9.3, MICE, RP11-529H20.3, RP3-465N24.5, OR2A20P, ZNF718, RP11-697N18.3, TBC1D26, RP13-33H18.1, RP11-382B18.5
